# Bundibugyo ebolavirus spike glycoprotein (gene: GP)

Organism: Homo sapiens
Source: Enrichr library Virus-Host PPI P-HIPSTer 2020
Set type: human proteins that interact, or are predicted to interact, with a virus or viral protein
Resource: http://phipster.org/

Genes (131):
STX2 DST BRCA1 HSPA5 SPTA1 YWHAQ APP RBL2 PRC1 GAS7 VSTM4 HSPA8 SIRPA SCN3B IGSF8 PTK2 TRGV3 HGS SPTAN1 PIK3R3 SFN ARHGEF4 TPM1 ARHGAP42 YWHAG
TOM1L2 FER OR51T1 BAG3 H3-4 HOXA3 EP300 STAT1 LILRB1 FTH1 PPP2CA CTNNB1 SMAD3 SQSTM1 APOA4 STAT3 SPTBN5 HSP90AB1 ACTN1 IFIT1 MPZL3 CUL3 CD4 YWHAB GABRB3
KIR3DL2 SPTBN1 OR10H1 TPM4 EZR DEDD CDK2 ISG15 TRIM28 RBL1 TLN1 PIK3R2 H2BC19P ARHGAP17 TCERG1 H2BW1 SRC ESR1 PPP2CB GABRB1 SPTB TTN PSME2 TPM2 ANXA11
TPM3 H2AX ATM GABRA4 BAIAP2 PLEC CEP162 CD8B ITGA4 PILRB APC ELAVL1 PKNOX2 NPM1 PRPF40A YWHAH IGSF9 HAPLN2 VARS1 SIRPB2 RAD23B SUMO2 CD8A PIK3R1 OR4D9
VSTM2B H4C1 NUB1 SCN2B THY1 STX3 CUL1 GRB2 CTLA4 ARHGEF38 KIR3DS1 MSN FN1 Q6P2N6 HSPA4 IGSF6 YWHAE CD7 LILRB2 IL12B PKN1 YWHAZ MACF1 OR52E5 UBD
CLTC UBC VCAM1 RB1 VPREB3 H3C1
